Organism: Aspergillus nidulans FGSC A4
Source: Gene Ontology annotations
Aspect: molecular function
Evidence codes: IBA biological aspect of ancestor; IEA electronic annotation

Genes annotated directly (2):
- ANIA_03170: enables, IBA
- ANIA_06165: enables, IBA; IEA

Further genes annotated to more specific terms (1):
ANIA_00072

GO term: tRNA pseudouridine synthase activity
Catalysis of the reaction: tRNA uridine = tRNA pseudouridine. Conversion of uridine in a tRNA molecule to pseudouridine by rotation of the C1'-N-1 glycosidic bond of uridine in RNA to a C1'-C5.
Identifier: GO:0106029
Synonyms: transfer ribonucleate pseudouridine synthetase activity; transfer RNA pseudouridine synthetase activity; tRNA-pseudouridine synthase activity; tRNA-uridine isomerase activity; tRNA-uridine uracilmutase activity
Parent terms: is a pseudouridine synthase activity; is a catalytic activity, acting on a tRNA
Child terms with annotated genes: tRNA pseudouridine(55) synthase activity (1)
